Factor: ZNF250 (zinc finger protein 250)
Species: Homo sapiens
Database: ChIP-Atlas target genes
Method: ChIP-seq peaks within 1 kb of the transcription start site, averaged over public experiments; at most 1,000 genes are listed

Genes ranked by mean peak score (68):
WDR74, DNAJB4, OPLAH, MTRNR2L2, DDAH2, C12orf57, SIRT4, USP17L5, USP17L30, USP17L29, USP17L28, USP17L27, USP17L26, USP17L25, USP17L24, SCAMP3, ADARB1, NPAS4, POLDIP3, EXOSC6, NDUFAB1, NUP214, LZTR1, H1-2, SYCE2,
PPIL2, TOP3B, SCRIB, ZC3H10, CUL7, MRPL40, HIRA, NAGLU, H2BC5, TMEM191B, DNAJC9, VPS28, PYGO2, LOC101928120, RAD23A, TTI2, CHMP2A, CSKMT, C11orf98, C6orf47, EHMT1, DVL2, ZAP70, PDF, B3GALT4,
PRKRIP1, BSCL2, TSPOAP1, TSLIG1, RBBP4, POMZP3, SUMF2, CDK12, MED15, HNRNPH1, BAG6, P2RX6, POFUT4, UNK, UBE2L3, H2BC11, H2AC11, NBPF1
